Organism: Homo sapiens
Source: Enrichr library Orphanet Augmented 2021
Set type: genes associated with a disease
Resource: http://www.orphadata.org/

Genes (101):
- CCT3 (chaperonin containing TCP1 subunit 3)
- DUXAP8 (double homeobox A pseudogene 8)
- TEX19 (testis expressed 19)
- MELK (maternal embryonic leucine zipper kinase)
- NT5DC2 (5'-nucleotidase domain containing 2)
- ZWINT (ZW10 interacting kinetochore protein)
- RAC3 (Rac family small GTPase 3)
- CEP55 (centrosomal protein 55)
- CENPA (centromere protein A)
- KPNA2 (karyopherin subunit alpha 2)
- HOXC6 (homeobox C6)
- PYCR1 (pyrroline-5-carboxylate reductase 1)
- CDC20 (cell division cycle 20)
- BIRC5 (baculoviral IAP repeat containing 5)
- CCNB2 (cyclin B2)
- GBX2 (gastrulation brain homeobox 2)
- PRC1 (protein regulator of cytokinesis 1)
- OSR2 (odd-skipped related transciption factor 2)
- SIX5 (SIX homeobox 5)
- NME1 (NME/NM23 nucleoside diphosphate kinase 1)
- CDC25C (cell division cycle 25C)
- TRIP13 (thyroid hormone receptor interactor 13)
- HOXC10 (homeobox C10)
- KAZALD1 (Kazal type serine peptidase inhibitor domain 1)
- SIX1 (SIX homeobox 1)
- CDK1 (cyclin dependent kinase 1)
- LMNB2 (lamin B2)
- MEX3A (mex-3 RNA binding family member A)
- DSCC1 (DNA replication and sister chromatid cohesion 1)
- HOXC9 (homeobox C9)
- FOXM1 (forkhead box M1)
- HJURP (Holliday junction recognition protein)
- TUBG1 (tubulin gamma 1)
- CDK4 (cyclin dependent kinase 4)
- VAX2 (ventral anterior homeobox 2)
- ERFE (erythroferrone)
- FKBP10 (FKBP prolyl isomerase 10)
- PLK1 (polo like kinase 1)
- DEPDC1 (DEP domain containing 1)
- PLAC1 (placenta associated 1)
- KIF4A (kinesin family member 4A)
- NKX3-2 (NK3 homeobox 2)
- FOXD1 (forkhead box D1)
- LRRC59 (leucine rich repeat containing 59)
- RECQL4 (RecQ like helicase 4)
- CDCA5 (cell division cycle associated 5)
- CCNO (cyclin O)
- HOXC8 (homeobox C8)
- NBEAP3 (neurobeachin pseudogene 3)
- PITX1 (paired like homeodomain 1)
- KIF20A (kinesin family member 20A)
- CDR2L (cerebellar degeneration related protein 2 like)
- CCNB1 (cyclin B1)
- HOXC5 (homeobox C5)
- KIF18B (kinesin family member 18B)
- HOXB9 (homeobox B9)
- KIFC1 (kinesin family member C1)
- TK1 (thymidine kinase 1)
- KIF2C (kinesin family member 2C)
- CDT1 (chromatin licensing and DNA replication factor 1)
- MNX1 (motor neuron and pancreas homeobox 1)
- PIMREG (PICALM interacting mitotic regulator)
- TYMS (thymidylate synthetase)
- TEDC2 (tubulin epsilon and delta complex 2)
- UBE2S (ubiquitin conjugating enzyme E2 S)
- C1QL4 (complement C1q like 4)
- KIF23 (kinesin family member 23)
- IRX5 (iroquois homeobox 5)
- AMH (anti-Mullerian hormone)
- SAMD11 (sterile alpha motif domain containing 11)
- PAICS (phosphoribosylaminoimidazole carboxylase and phosphoribosylaminoimidazolesuccinocarboxamide synthase)
- B4GALNT1 (beta-1,4-N-acetyl-galactosaminyltransferase 1)
- CDC6 (cell division cycle 6)
- DLX2 (distal-less homeobox 2)
- DUSP9 (dual specificity phosphatase 9)
- CDC25A (cell division cycle 25A)
- CDC45 (cell division cycle 45)
- ZIC2 (Zic family zinc finger 2)
- FOXD3 (forkhead box D3)
- P3H4 (prolyl 3-hydroxylase family member 4 (inactive))
- SHOX2 (SHOX homeobox 2)
- CBX2 (chromobox 2)
- HOXC13 (homeobox C13)
- TICRR (TOPBP1 interacting checkpoint and replication regulator)
- KIF7 (kinesin family member 7)
- EN2 (engrailed homeobox 2)
- E2F7 (E2F transcription factor 7)
- AL589743
- PCGF2 (polycomb group ring finger 2)
- DLX1 (distal-less homeobox 1)
- C1QL1 (complement C1q like 1)
- TEAD4 (TEA domain transcription factor 4)
- MCIDAS (multiciliate differentiation and DNA synthesis associated cell cycle protein)
- HOXD13 (homeobox D13)
- PRAME (PRAME nuclear receptor transcriptional regulator)
- STC2 (stanniocalcin 2)
- AURKA (aurora kinase A)
- TROAP (trophinin associated protein)
- PBK (PDZ binding kinase)
- TPX2 (TPX2 microtubule nucleation factor)
- IQGAP3 (IQ motif containing GTPase activating protein 3)

Set: Spondylo-megaepiphyseal-metaphyseal dysplasia ORPHA:228387
